Organism: Homo sapiens
Source: Probes & Drugs

Targets (4):
- MMP13 (matrix metallopeptidase 13): biochemical pActivity 4.6
- ADAMTS5 (ADAM metallopeptidase with thrombospondin type 1 motif 5): cellular pActivity 7.52
- ADAM17 (ADAM metallopeptidase domain 17): biochemical pActivity 5.1
- ADAMTS4 (ADAM metallopeptidase with thrombospondin type 1 motif 4): biochemical pActivity 5.89

Compound: CHEMBL2164094
